Gene list: PMC8169803-mmc2.xlsx-KDM2B-GFP-Unnamed 1 KDM2B
Species: Homo sapiens
Database: Enrichr library Rummagene transcription factors
Study: PMC8169803
Set type: gene sets mined from supplementary tables of open-access papers
Resource: https://rummagene.com/

Genes (411):
DNAJC10, RPL13, URB1, AQR, NIP7, RPL8, RPL14, PWP2, NOP2, TCERG1, CHTOP, ARGLU1, BCOR, WDR75, DHX8, HNRNPU, RPS2, HNRNPUL2, RBM17, RPL13A, SNRNP70, PRPF40A, SLC25A3, THOC1, AKAP8L,
IWS1, NCBP1, HSP90AB3P, NPM1, RPL4, RING1, GTPBP4, SF3B3, ZFP91, WDR3, MLLT1, NOL11, MED12, TUBB4B, SSRP1, RPS27A, CRNKL1, RBM14, SF3A3, SRRM2, USP7, CEP120, UTP18, SNU13, TRA2A,
TAF15, RPS14, RPL5, NOP58, RPL6, RPS28, SRSF10, RPL24, RPSA, H3C14, DDX39B, RNF2, RPS18, SAFB2, MAGEC2, HNRNPF, ILF2, SNRPA1, U2SURP, FBL, RPS13, SNRPN, PABPC3, ZNF326, GLYR1,
THRAP3, AKAP17BP, GAR1, RPL12, H2AZ2, RPSA2, FNBP4, BAG2, ZCCHC8, CDC40, DDX18, BRIX1, MYBBP1A, SRSF6, ATAD3C, TRIP12, HADHA, AHCTF1, BRPF1, HNRNPA2B1, THOC5, RPS17, AFF1, RPL10A, REXO4,
RPS15, SLC25A5, SF3B4, HNRNPK, RPS26P11, MED23, NAT10, WDR43, THOC6, RPL17, WDR18, LAS1L, XAB2, SART1, CSNK2A2, HSP90AA4P, KHSRP, SYNCRIP, ZC3H11B, UBTF, MATR3, CBX8, HNRNPCL4, NOP56, CSNK2B,
RPL11, HSP90AA1, YTHDC1, TCOF1, AKAP17A, NUDT21, PUF60, RUVBL1, RYBP, TRA2B, RPS6, RBM14-RBM4, RPS23, ZNF512, RPS16, HIC2, PRP4K, RBM28, DDX5, CDC73, HSPG2, RRP1, MED16, CTR9, SNURF,
NOLC1, RBM10, RRP1B, SRRT, POLR1B, HNRNPA3, DDX50, NMNAT1, BLM, RPS19, PRKDC, CEBPZ, ORC1, TFIP11, PRPF3, MED13L, TOP1, CPSF1, AFF4, HMGA1, RBM39, ACTB, NOP10, LBR, U2AF2,
THOC2, RPS7, HMGN2, SMARCA5, H2AC7, RFC1, PABPN1, ALYREF, SRRM1, MED15, CCNT1, LIG3, HNRNPM, H1-5, RPL18A, SRSF3, CBX4, HNRNPCL2, POLR1E, H1-2, ZC3H11A, RPS11, SNRNP40, RALY, SNRNP200,
PRPF19, RPS9, USP36, EBNA1BP2, CHERP, EXOSC10, NUMA1, TOE1, DDX17, PELP1, RPS10, AKAP8, RPS26, DDX39A, PABPC4, NOL10, PCBP1, HSD17B4, RPS24, SLTM, RBM22, CTCFL, RPS4X, MSH6, POLR1A,
SUGP2, HSPA5, HNRNPCL1, ATAD3B, SPEN, RNPS1, ZC3H14, HNRNPA0, IGF2BP1, DDX21, HNRNPA1, DDX23, ZC3H13, POLR1G, RBM7, RPL18, RPL15, CHAF1B, HDAC1, RBM15, MFAP1, RPL7A, MTREX, DKC1, RPL27,
XRCC6, AGRN, DDX41, EIF4A3, RPL3, HNRNPA1L2, CDK11A, SF3B2, SETD2, YAF2, ILF3, DDX3X, RSL1D1, SRSF5, DHX30, KRT2, RPS5, HSPA1B, TUBA1B, CDK8, H1-10, SPOUT1, RPS3, RBMX, PPIG,
NKTR, TOP2B, SCAF11, YLPM1, HP1BP3, BCR, PABPC1, RPL7, SRSF1, MED24, CWC22, SON, RPS12, VIM, DDX24, IK, CHD1, HEATR1, PARP1, CPSF6, CDK9, DDX52, KIF23, WDR36, DHX15,
BCORL1, H3C15, MAGOHB, HNRNPH1, PRPF4, SNW1, NCBP3, TARDBP, LUC7L2, PAF1, MED1, ATAD3A, RRP12, SNRPD1, SNRPA, HNRNPAB, TXNRD1, SKP1, SLC25A13, NOM1, RPL31, ABL1, HNRNPR, FYTTD1, HNRNPC,
ELAVL1, XRCC5, LEO1, ZC3H18, KDM2B, SNRPD2, KHDRBS1, NOSTRIN, VIRMA, SUPT16H, MED13, SKIC8, BCLAF1, MDC1, SF3A1, PLRG1, AATF, HSPA8, CSNK2A1, MED17, SURF6, ZFR, SRSF7, RACGAP1, PCGF1,
SLC25A1, ACIN1, ELL, TOP2A, TEX10, HNRNPUL1, NOL6, RPLP0P6, H3C13, HNRNPL, SF3B1, CSNK2A3, NOL9, GNL3, NUCLEOLIN, DHX9, RPS25, TRIM27, RPS15A, U2AF1, XRN2, MKI67, NOC2L, RPL28, PAXBP1,
TUBB, RBM25, XPC, PDCD11, RPS3A, MED14, HNRNPA1L3, PRPF31, TNRC18, NKRF, RPS20, POLR1C, SAP18, EFTUD2, SNRPD3, RPL23A, CDK11B, PRPF6, UTP4, TBL3, RPS8, COIL, PRPF8, NHP2, CDC5L,
PNN, SMU1, RRP8, UTP15, RBBP6, HNRNPD, RBBP4, RPLP0, RPL30, SENP3, HSP90AB1
